Inflammatory monocyte, Blood
Homo sapiens, CellMarker 2.0

Cell Ontology: CL:0000860
Papers: Expansion and activation of distinct central memory T lymphocyte subsets in complex regional pain syndrome. Journal of neuroinflammation 2019 (PMID 30885223)
Tissue: Blood
Condition: normal

Marker genes (2):
- FCGR3A (Fc gamma receptor IIIa): reported as CD16; experiment (PMID 30885223)
- CD14 (CD14 molecule): experiment (PMID 30885223)
